Organism: Homo sapiens
Source: Harmonizome dataset Pathway Commons Protein-Protein Interactions
Set type: interacting protein
Association: protein-protein associations from low-throughput or high-throughput protein-protein interaction data
Measurement: association by data aggregation

Genes (148):
AARD, ALYREF, APOBEC3C, AZU1, BANF1, CGGBP1, CIRBP, CMSS1, CNBP, CRCP, CTSG, DDX18, DDX21, DDX54, DNAJC9, DR1, DRAP1, ELF1, ERI1, EWSR1, EXOSC1, EXOSC10, EXOSC2, EXOSC4, EXOSC5,
EXOSC6, EXOSC8, EXOSC9, FOXK1, FTSJ3, FUS, FYTTD1, G3BP1, G3BP2, GFAP, GPATCH4, GTF2I, H1-10, H1-2, H1-3, H1-5, H2BC1, H4C6, HMGA1, HMGB1, HMGB2, HMGB3, HNF4A, HNRNPA0, HNRNPA1,
HNRNPA2B1, HNRNPA3, HNRNPAB, HNRNPC, HNRNPD, HNRNPDL, HNRNPM, HNRNPR, HNRNPU, HP1BP3, HSPA8, IGF2BP3, LIG3, LYZ, MGME1, MNDA, MPG, MSH2, MSH3, MTREX, NUCLEOLIN, PARP1, PNKP, POLG, POLR1C,
POLR2E, POLR3A, POLR3B, POLR3C, POLR3D, POLR3F, POLRMT, POU2F1, PRKDC, PSIP1, RAD21, RALY, RBM14, RBM28, RBM3, RBMS1, RBMX, RECQL, REPIN1, RFC1, RFC2, RFC3, RFC4, RFC5, RPA1,
RPA2, RPA3, RPL22, RPL24, RPL31, RPL4, RPS10, RPS11, RPS15A, RPS23, RPS24, RPS25, RPS26, RPS3, RPS4X, RPS6, RPS7, RPS8, RPUSD3, RSL1D1, SATB1, SET, SMARCAL1, SNRPA1, SNRPB2,
SNRPD2, SNRPD3, SPI1, SRP14, SRP9, SRSF2, SRSF3, SRSF5, SSB, SSBP1, SUB1, TCEANC2, TFAM, TIMM13, TOP1, U2AF2, UBA52, UHRF1, USP10, XRCC1, XRCC5, XRCC6, YBX1

Gene set: RNASE3
ribonuclease, RNase A family, 3. The protein encoded by this gene belongs to the pancreatic ribonuclease family, a subset of the ribonuclease A superfamily. The protein exhibits antimicrobial activity against pathogenic bacteria [provided by RefSeq, Oct 2014] (NCBI Entrez Gene Database, 6037)
Link: http://www.ncbi.nlm.nih.gov/gene/6037
